Set: rRNA processing (GO:0006364)
Species: Drosophila melanogaster
Database: FlyEnrichr library GO Biological Process 2018
Set type: genes annotated to a Gene Ontology biological process

Genes (56):
bys, CG10185, CG11920, CG13096, CG13185, CG1542, CG1789, CG2972, CG3008, CG3817, CG4022, CG4338, CG4866, CG6686, CG6712, CG6724, CG8064, CG8414, CG8545, CG9107, CG9344, CG9799, dbe, Dis3, Dis3l2,
eIF6, hoip, Ip259, l(3)07882, LTV1, Mat89Ba, Mpp6, mRpL1, Mtr4, NHP2, Nnp-1, nop5, Nop60B, Pop1, Pop4, Pop5, Rbm13, RIOK1, RIOK2, Rlb1, RpL10Aa, RpL10Ab, RpL7A, RpLP0-like, Rpp20,
RpS28-like, RpS28a, RpS28b, RpS7, wcd, Wdr37
